# MP:0011184 absent embryonic epiblast

Organism: Mus musculus
Source: Enrichr library MGI Mammalian Phenotype 2017
Set type: genes associated with a phenotype

Genes (9):
Sox2, Cdc42, Cxxc1, Nanog, Nbn, Lin9, Gtf2i, Txnrd1, Taf10
